Unc93a
Mus musculus, miEAA, miRTarBase mature

microRNAs (5):
- mmu-miR-466i-5p
- mmu-miR-466d-5p
- mmu-miR-1188-5p
- mmu-miR-466k
- mmu-miR-466l-5p
